Transcription factor: NEUROD1 (neuronal differentiation 1)
Species: Homo sapiens
Database: ChEA3, ReMap ChIP-seq library
Content: genes near the strongest ChIP-seq peaks of the factor, merged over experiments

Putative targets (1454):
MYB-AS1, MYB, GACAT3, DDX1, NBAS, MYCNUT, RNU5E-7P, MIR548A2, RN7SL104P, MYCN, MYCNOS, LINC01804, MIDN, CIRBP, ATP5F1D, CIRBP-AS1, CBARP, CDK5, GP1BB, MAFG, MILIP, SLC4A2, SIRT7, FASTK, JUNB,
ZDHHC8, TMUB1, KCNH2, MIR5684, CASC11, MYC, SNORA77B, ARVCF, PCYT2, TANGO2, FAM174C, AGAP3, PRDX2, PIEZO1, RSPH14, RAB36, MIR5189, SEPTIN5, ASIC3, ZBTB7B, NOS3, NPB, TRMT2A, RNASEH2A, RANBP1,
LTBP4, MIR6816, LENEP, FKBP2, VEGFB, PYCR1, CCDC188, ICAM5, KLF16, CXXC5-AS1, PPP1R14B, AIF1L, DNAJC4, RPLP2, PIDD1, TBX1, ICAM4, SNORA52, JMJD8, CXXC5, KISS1R, R3HDM4, WDR24, REXO1, ARID3A,
ALYREF, STUB1, ZFPM1, SLC25A22, PLCB3, PNPLA2, MYADML2, LINC01977, MIR126, ANAPC11, PLEC, FAM78A, MIR6835, LTBP3, PANO1, FBXL16, TRPT1, CBFA2T3, MIR661, NUDT22, HMGA1, FLAD1, PRDX5, TRMT112, ZNRD2-DT,
ZNRD2, CDT1, FAM89B, METRN, CLDN9, RHBDL1, RNU6-9, MED16, MIR1204, AGPAT2, EGFL7, SSBP4, MIR6727, TNFRSF12A, BCR, EHBP1L1, CDC37, TMEM250, MIR4761, CLDN6, ACAP3, SMIM29, PVT1, PUSL1, CRACR2B,
ICAM1, PDE4A, INTS11, CPTP, MIR301B, CCDC88B, MIR130B, SDF2L1, IER2, STX10, ARHGAP45, ANTKMT, ESRRA, CEND1, FAAP20, MIR7155, ABCB8, ZGLP1, THOC6, CBX4, DBN1, SAMD1, VAMP2, CLCF1, ATG9B,
HCFC1R1, LAMA5, C19orf67, RHOT2, TRIB3, PER1, BBC3, TAS1R3, JUND, MIR3188, MIR4258, EFNA2, TONSL, GREP1, BHLHE40-AS1, MIR1199, CKS1B, TLCD1, PTBP1, SHC1, KIFC2, ZFTRAF1, MISP3, ABCA7, TRIP10,
BHLHE40, CD151, GPR108, CCDC85B, ISYNA1, MIR6791, MIR4492, RN7SL263P, FIBP, NEK8, SNORD118, MIR4530, EFNA3, UPK2, EPHA2, CATSPERZ, ZFP36, MIR185, ARHGEF19-AS1, BCL9L, QRFP, TNNI3, MIR5093, TMEM107, MIR3190,
CCDC116, TONSL-AS1, FOSL1, SHKBP1, NACC1, ARHGEF19, TRMT1, GPR137, PLEKHG2, MIR6808, FOXH1, EFNA4, LYL1, MIR6893, DDIT4-AS1, DNAAF3, FDX2, ST6GALNAC4, MALAT1, PPP1R16A, IQCN, LRRC25, PPIL2, SNORD4B, CBX8,
SYT5, YDJC, SYNGAP1, SNORD42A, TRAF4, CUTA, PLPP7, DDIT4, PIP5KL1, ST6GALNAC6, CNN2, POLR2E, IL40, TCEA2, PKMYT1, SOX18, MKNK2, ACTB, SNORD4A, DVL1, DPM2, MIR4745, C3, PALM3, PRR7-AS1,
NOTUM, NRSN2-AS1, HAGHL, CCDC78, MIR6726, LINC01836, ARHGDIA, GLI1, RHOF, RN7SKP239, APRT, MAP3K6, TRIM41, INHBE, MIR4638, VPS28, FLNC, MIR6883, NRSN2, RNU6-2, LINC01089, PRR7, TNNT1, TMEM259, SETD1B,
GRINA, PTPN7, DGAT1, ETFB, CTSW, MAD2L2, DRAXIN, CLDND2, SNORD42B, CCDC9, RN7SL688P, SYTL1, ADAM15, NFIC, DCST2, DCST1, RTN2, LAMC3, ABHD17A, NACC2, PPM1N, VASP, POLD4, BTG2-DT, BTG2,
TUBB4B, BAIAP2-DT, SH2D3C, BAIAP2, FSCN1, GPX4, DCST1-AS1, RPL23A, PTP4A3, ZNF512B, PHF1, KCNK4, NKG7, MIR6848, MINCR, CFD, CDK9, GATD1, MIR3960, PLEKHN1, TOR4A, JSRP1, MIR1181, TMC6, OAZ1,
MIR23A, NRARP, SCRT1, GLI4, MIR27A, SLC39A4, MIR24-2, LINC01993, FOSB, SCYL1, ERCC1, DYNLT4, BTBD19, C11orf68, DRAP1, HES4, KLHL17, ISG15, BAD, BSG, CELSR2, SLC7A4, TNRC18, RAB34, AGRN,
TAPBP, CIMIP2A, NOC2L, UCKL1, BCOR, PERM1, FIBCD1, CPSF1, CDC42BPG, TMC8, BORCS6, PRKCZ-AS1, PLK3, MIR649, RNU6-1238P, SLC26A1, LAPTM5, EFEMP2, ACTG1, SETD1A, NELFB, MIR3187, MIR6088, KDM6B, MIR4736,
PHF13, RNF223, STPG3-AS1, PPP1R15A, STPG3, PRR36, CCDC106, TMEM88, AHNAK, MIR142, ORAI3, PTGIR, TRIM7, TNFRSF14, ZNF581, LBX2-AS1, EML2, KLHL21, GNG8, GPT, SLC34A3, ZNF580, MIR3189, LINC01353, FLNC-AS1,
NAPSA, ATP6V1F, CCDC142, LBX2, TTC31, VGF, SLC33A2, PPFIA3, MFSD12, HMG20B, C19orf73, POLR2L, TNFRSF14-AS1, PDLIM7, SKI, NHSL3, FGFRL1, DDA1, CYB5D1, RN7SL836P, TSPAN4, ZBTB22, DBP, GATA2-AS1, GRIN3B,
ABHD8, H2AX, BAHCC1, EML2-AS1, CCDC57, RPS21, MIR4653, RNF224, LAMA5-AS1, HOXB8, ATP6V0C, ZNF696, MIR4740, ARL8A, P2RX6, UCKL1-AS1, PHF23, SPACDR, FHL3, WDR18, FCN3, SLC67A1, HMBS, ZNF213-AS1, UTP11,
MIR1306, DVL2, IDUA, TSPOAP1, DGKQ, GNB2, FAM131C, MIR3618, CIC, PLEKHA4, RGL2, FBXO6, GPR84, MXRA8, FPGS, GABARAP, LRRC8E, WDR90, RNA5SP463, EEIG1, C12orf57, RNU7-1, ADAMTS14, ASIC4, PLPPR3,
DIPK1B, LINC00659, FBXL19-AS1, MIR330, FBXL19, ELANE, CISD3, PAQR4, AP1S1, CYSRT1, ZNF784, SLC16A3, SREBF1, SLC17A7, AZU1, HOXB6, RECQL4, HOXB3, LRRC14, GATA2, NANOS3, SAMD10, MIR1909, GIPC3, ZMIZ1,
PTPN6, SERPINH1, MIR4726, LIN7B, RNA5SP440, ZMIZ1-AS1, GIPR, KCNC3, GZMM, BTBD2, UFSP1, DDAH2, LINC01962, TBC1D10C, SNORD96A, NAB2, TUBB, CPLANE2, EGR1, FSCN2, SEMA4C, SNORD95, CDKN1C, HRC, NEMP1,
CA11, RASGRP2, SLC67A1-AS, PFN1, ID3, PRPSAP1, THAP7, MAST1, MDC1, THAP7-AS1, RPL18, MIR22HG, RNF26, MIR6747, SPHK2, WDR81, CFL1, P4HB, PRKACA, RPS6KA4, MAPKAPK3, ERF, MIR324, CDC34, MRPL53,
PRPF6, ENO3, CISH, MED29, PTTG1IP, RNF208, MIR6782, PCGF1, TSC22D4, PAF1, DDX39A, FTL, PEAK3, ATP8B3, C2CD2L, ELP5, DLG4, LY6G6C, MCAM, MAP2K7, RNU5E-6P, HYAL2, MIR6787, SPI1, RTBDN,
MRPL34, BICDL2, PRTN3, C1QTNF5, CTDNEP1, SYNGR2, PYGO2, FERMT3, TEKTIP1, OST4, MIR22, DAXX, ATXN7L3, LRRC74B, HSD17B8, NR1H2, HOXB9, TSPOAP1-AS1, MIR6834, SYNGR3, LINC01451, HYAL1, LINC01970, LIM2, MRPL4,
KCNK7, RASIP1, ZNF213, EEF1G, WDR46, MIR219A1, MAN2A2, TUSC2, PKN1, MLLT6, SPATA2L, NME4, SHMT2, LSM4, PFDN6, ACADVL, EMILIN1, TNK2-AS1, MRGBP, AURKAIP1, RING1, MPIG6B, EHD1, AK1, CLIC1,
TPGS1, GIGYF1, DGCR8, NAGLU, GFY, SRRT, HSF4, MIR6875, ALDH16A1, CLCN6, MUS81, AMDHD2, MSH5, HYAL3, NAA80, TRPM4, PTH2, MSH5-SAPCD1, PIH1D1, TRIP6, KREMEN2, RAVER1, RNU6-487P, MIR4316, RXRB,
NAIF1, SLC25A25, PPP1R9B, SLC39A7, VPS9D1-AS1, NOL3, THAP3, ESYT1, STX1A, ZC3H10, C19orf84, ANO8, SACK1E, NXPH4, E2F1, GDF15, GTPBP3, NECAB3, DAND5, CREB3L4, MIR6849, FADS3, STRN4, FZR1, TULP2,
FKRP, SLC39A1, PLP2, CIZ1, MTHFR, MIR6873, HOXB-AS4, RNY4P10, IFI30, AGBL5-IT1, LY6G6D, ATN1, MIR1234, NR1D1, PGAP6, IZUMO1, MROH6, NYAP1, PROCA1, ACHE, LRRC24, MIR4284, MIR6813, RPL41, MIR6737,
LINC02354, C20orf204, LINC00963, GFER, HOXB5, NOXO1, SPAG7, CYC1, TLCD2, PLOD1, LY6G6E, RACK1, MIR4487, DNM1, HOXB4, MIR10A, MAFK, TRADD, CSNK1D, BEST4, GALK1, EXOC3L4, LINC00677, DECR2, MIR5004,
MIR642A, HCN2, NAT16, PIP5K1C, FBXO2, FASN, FBXL8, BAX, CACTIN-AS1, NFE2, COPZ1, NUCB1, PEAR1, TBXA2R, BEST2, NEAT1, PPP1R35, GPAA1, TNFAIP2, WBP2, PHYHIP, KHK, MFRP, SH2D3A, MIR6855,
DOHH, LTA, MT-ND4, TNK2, CTXN1, MT-ND4L, MT-TR, GADD45GIP1, MT-ND3, MT-TG, MT-TH, KIAA2013, MIR4420, MT-TS2, MT-TL2, C1orf167, MIR4734, MT-ND5, TMEM105, EGFL8, TGFBR3L, SEMA6B, MIR6721, MT-CO3, HSD3B7,
HOXB2, PPP1R13L, NAA10, ARHGAP4, GSK3A, MIR5188, CRTC2, POLR1G, FBXO44, RASSF1-AS1, ACTL10, FES, MOGS, ZNF385A, MT-ATP6, LY6G6F, MT-ATP8, MT-TK, AGBL5-AS1, UBTF, DMBX1, PSRC1, APOC1, ADAMTSL4, TECR,
HSD17B1, KCNN4, TNF, AHDC1, UBC, MIR1286, ZNF865, MIR6864, MT-CO2, COXFA4L2, MT-TD, MT-TS1, HOXB-AS3, GIPC1, MIR6847, ABHD16A, TBC1D24, SNAPC2, MIR192, BST2, BISPR, UNC45A, MVB12A, SDC3, CMIP,
MIR4257, MDC1-AS1, HOXB-AS1, ZNF598, RHOG, TLX2, NPW, MIR4321, C8orf82, MDK, HDAC7, RN7SL619P, CTDSP1, MIR6865, MIR194-2, MYL6B, MT-CO1, MT-TY, MIR6829, MT-TC, U2AF2, MT-TN, ATP6V1G2, MT-TA, EXOSC4,
KCNN1, RENBP, DPAGT1, MT-TW, MIR4646, RPS16, APOE, NES, LMNA, MAF1, AGTRAP, NAPRT, FLOT1, RALGDS, IER3-AS1, CARNS1, ZFP41, SUPT5H, F2RL3, USHBP1, MT-ND2, MT-TM, MT-TQ, MT-TI, SPHK1,
PPT2-EGFL8, MBD3, PPT2, GMPPA, LINGO3, NTMT1, MIR4688, MT-ND6, MEX3A, B4GALT2, ZNF628, ANKLE1, MT-TE, MT-CYB, MIR196A1, MT-ND1, INAFM1, PRRT1, MT-TL1, NR2F6, SOX12, CLCNKB, CCDC24, LINC00311, CD164L2,
PTGER1, CREB3L1, VPS11, MGAT4B, AMH, SQSTM1, SPRED3, IFRD2, GGN, MARS1, IER3, NFKBIL1, PYGM, PRICKLE3, DLGAP1-AS1, ATP6V0B, SGCA, SNORA17A, LTB, ATP6V1G2-DDX39B, TLE5, JTB, NAT14, RGS19, DLGAP1-AS2,
SLC25A39, PLPPR2, MIR612, DLL3, RN7SKP249, MIR26B, HES7, HOXB-AS2, HOOK2, TRIM47, ADGRE5, OPRL1, HOXB7, MIR639, ARRDC2, CD7, DNAJB1, FLOT2, BABAM1, MPV17L2, C20orf144, SCNN1D, MT-RNR2, RAB3IL1, HEXIM1,
MT-TV, MT-TT, GOLGA2, PPP1CA, MYL6, PRRT2, PTPRCAP, RPS6KB2-AS1, MT-TP, SUPT4H1, PIM1, SNHG7, SLC29A1, RNU6-927P, IL12RB1, CACTIN, MAST3, MCRIP2, IER5L, HDDC3, SECTM1, MIR4672, CLDN7, SSC5D, TBC1D17,
PSMD8, MIR6794, AGPAT1, MAP7D1, FGR, H3C2, COL11A2, SWI5, RN7SL265P, FIZ1, RPS6KB2, TUT1, RN7SL219P, CCDC194, FUT1, ZNF276, RNF5, GRN, METTL26, TRAPPC3, MIR194-2HG, RASSF1, RNU6-510P, SH3BGRL3, MIR6886,
LINC02489, SERPINE1, DHRS13, QPRT, SNORD83B, SMIM1, FGF21, TNFRSF18, PNKP, ZMYND10-AS1, H2AC4, AKT1S1, UNC13D, HES1, MT-RNR1, WDR97, HOXC-AS1, MAGIX, DNASE2, MT-TF, GNAZ, MAZ, SLC49A3, E2F2, HSPG2,
NRM, ABCB9, SF3A3, VPS9D1, LST1, FURIN, STAT5A, MIR4692, ZBTB48, ARL6IP4, MIR200CHG, MIR6833, SERTAD3, H4C2, RN7SL513P, NTN3, LINC01971, CORO1B, PAGR1, PPP1R18, SHARPIN, MAMSTR, NOL4L-DT, ANKRD39, BICDL3P,
CTSZ, SLC2A1-DT, ACTL6B, LINC02574, RN7SL744P, SLC2A1, SEPTIN1, PPP1R26-AS1, TSEN34, MBOAT7, SPACA4, ANKRD23, MCM7, AP4M1, RNU5E-4P, MIR200C, CSRNP1, MATCAP1, MRPL58, DPH2, CARD19, HCFC1, LRRC71, VILL, PARD6A,
RNU6-48P, LINC01011, NQO2, ACD, SWSAP1, MTA2, HOXC-AS2, SNORD83A, TMEM187, HCFC1-AS1, SERPINB6, HOXC8, OCEL1, PPP1R26, SLC25A11, FAM131A, MIR141, INHBC, MYMX, AGBL5, ZNF524, SCAMP3, CHRM4, MIR939, MIR6756,
GNB1L, RTL10, SLC52A2, PGPEP1, PDE4C, AGER, CNPY4, FKBPL, MIR33B, TAF6, RNF167, SUMO3, SOCS3, SLC12A9-AS1, ENTREP3, CEBPB, TM7SF2, MIR148B, CEBPB-AS1, SAP25, SELENOV, SLC39A13, LASP1, HOXC9, TSLIG3C,
RAB3A, QSOX2, FLT3LG, MIR6742, ZNF771, NECTIN2, PA2G4, ASIC1, MRPS2, RNU5E-1, DMPK, PRR19, LZTR1, TNFRSF8, KCNQ1DN, SH2D6, MIR6777, MIR647, OGFOD2, CAPG, CDR2L, TMEM91, COQ4, ROM1, CCNL2,
MVP, PIK3R2, OGFR, NOL4L, TRUB2, VAV1, CATSPERQ, PRKD2, C16orf86, TXNRD2, RNU6-236P, HSP90AB1, DDX39B, EML3, SPATC1L, RN7SL371P, KLF1, ATF6B, RCOR2, HES5, LYPLA2, LINC00656, PBX2, DDX39B-AS1, EIF3I,
MRPL28, FAM171A2, SLC2A4, ENKD1, ENO2, SLC1A5, TMEM234, DCDC2B, MIR106B, GSDMD, MIR93, LY6G5C, SNORA70, MIR25, CIAO3, COASY, PPM1F, DOK3, GBA1, STIM1, MADCAM1, ICAM3, FBXO24, LRCH4, ASPSCR1,
GALE, PLCD3, PIERCE1, POLD1, TGFB1I1, UQCR11, OGFR-AS1, TMEM184A, SLC25A42, COMT, PCOLCE-AS1, RNU6-950P, PCOLCE, RN7SL657P, NRXN2, ALOXE3, DAZAP1, CTF1, MIR7975, SPRY4-AS1, TNFRSF4, RN7SL353P, ACBD4, C20orf203, TIGD5,
CDC42EP4, SPRY4, REX1BD, ABHD11, TBL3, PAFAH1B3, HSF1, RPS15, RNA5SP468, MED24, PBXIP1, MRPL20, ZBTB7A, MNT, ZCWPW1, MIR4687, TJP3, C3orf18, EEF1D, SIX5, C9orf50, SNORD84, VSIG10L, IQCC, MIR181C,
PPP1R12C, PIGQ, NHLRC4, PCGF2, RARA-AS1, DRC7, MIR1914, SCAMP4, SMAD3, ZNHIT2, BOP1, RN7SL835P, ZSWIM4, YBX2, GPS2, MEPCE, MRPL12, TUBB1, MBLAC1, ADAT3, IFI35, MIR181D, TFR2, RAD23A, CASKIN1,
MIR196A2, SERTAD1, EIF5A, B3GALT4, GAMT, SLC25A25-AS1, SNORD38A, PTPA, CHIT1, TGFB1, LINC01273, H4C1, CRAT, WFIKKN1, IRF3, HOXC4, BAHD1, RPS9, TEAD3, NFIX, BCL7C, BCL2L12, SESN2, AP2S1, GASAL1,
B3GNT9, POP7, ISOC2, H2BC3, PTOV1-AS2, ARMC5, CEMP1, RN7SL215P, TMEM214, DM1-AS, SLC25A10, TAFAZZIN, SNORD43, CABP4, ANGPTL6, TBC1D14, NKPD1, GPR152, HOXC6, TMEM222, KIFC1, H3C3, CD63, MEF2D, TMEM134,
MIR4738, COPS6, GIT1, TRIM11, C19orf53, TMEM205, DNASE1L1, IRF2BP1, SNORD60, KLF11, LPAR5, APC2, SNHG19, B3GAT3, UNK, DHDH, RN7SL811P, MIR3178, WBP1, TRAF7, H3C1, MIR4750, LINC00482, RAB3D, TMUB2,
PYCR3, PSD, SAMD14, WDR74, RNU2-2, MIR762, GANAB, RAB40C, MIR1229, RN7SL473P, PTPRH, TOMM40, NUP214, AURKB, MIR6750, BEST1, RNU6-170P, BRICD5, SCARNA12, ANKRD13B, LSMEM2, RNU6-1243P, LKAAEAR1, ASB16-AS1, HPCAL1,
RNU6-777P, KRT15, MIR6746, CATSPERG, PPP4C, HEMK1, SYP-AS1, GPSM3, MIR4309, MKNK1-AS1, RPL10, DENND4B, MIR6872, SAMD11, GCDH, IFITM2, SNORD66, TAGLN2, NDST1, PPAN-P2RY11, SNORD46, NDST1-AS1, PEDS1, PPAN, SP6,
PEDS1-UBE2V1, PRR35, R3HDM2, FBXL15, SMIM24, PRMT1, LINC01786, GDPD5, TPI1, MLST8, CFAP99, ZNF629, EPHB4, MIR4732, NCR3, SLC35A2, ZFYVE28, MIR144, RUNDC3A-AS1, PGP, TMEM277P, RPL3, KRT19, PIM2, EXOC3L1,
MIR451A, DMWD, SMAD7, SLC12A4, GPANK1, ARAP1, RBM38, PLCB2, TLE2, SLC12A9, NEURL4, PANK4, CSNK2B, DDR1, SYP, CDH24, SEMA3B, HOXB1, SEMA3B-AS1, IFITM1, RAB13, AVPR2, H3-3B, SNORD55, SUGP2,
CATSPERH, VPS51, ATP5ME, KLK1
